negative regulation of apoptotic process in bone marrow cell
Bos taurus, Gene Ontology annotations

Any process that stops, prevents, or reduces the frequency, rate or extent of the occurrence or rate of cell death by apoptotic process in the bone marrow.

Identifier: GO:0071866
Synonyms: down regulation of apoptosis in bone marrow; down-regulation of apoptosis in bone marrow; downregulation of apoptosis in bone marrow; negative regulation of apoptotic process in bone marrow; negative regulation of bone marrow cell apoptosis; negative regulation of bone marrow cell programmed cell death by apoptosis
Parent terms: is a negative regulation of apoptotic process; is a regulation of apoptotic process in bone marrow cell
Regulates: negatively regulates apoptotic process in bone marrow cell
Aspect: biological process
Evidence codes: IEA electronic annotation

Genes annotated directly (1):
- LEF1 (lymphoid enhancer binding factor 1): involved in, IEA
